Compound: BUTORPHANOL
Species: Homo sapiens
Database: Probes & Drugs

Targets (4):
- KCNH2 (potassium voltage-gated channel subfamily H member 2): biochemical pActivity 4.92
- OPRD1 (opioid receptor delta 1): biochemical pActivity 6.75; cellular pActivity 7.92
- OPRK1 (opioid receptor kappa 1): partial agonist; biochemical pActivity 9.92; cellular pActivity 9.66
- OPRM1 (opioid receptor mu 1): partial agonist; biochemical pActivity 9.92; cellular pActivity 9.66; drug target
